Organism: Homo sapiens
Source: miEAA, miRPathDB GO Biological process mature

microRNAs (1):
- hsa-miR-550a-3p

microRNA set: transcription initiation from RNA polymerase I promoter
